positive regulation of DNA-templated transcription initiation
Gallus gallus, Gene Ontology annotations

Any process that activates or increases the frequency, rate or extent of DNA-templated transcription initiation.

Identifier: GO:2000144
Synonyms: positive regulation of DNA-dependent transcription, initiation; positive regulation of DNA-templated transcription, initiation; positive regulation of initiation of DNA-dependent transcription; positive regulation of transcription initiation, DNA-dependent
Parent terms: is a positive regulation of DNA-templated transcription; is a regulation of DNA-templated transcription initiation
Regulates: positively regulates DNA-templated transcription initiation
Child terms with annotated genes: positive regulation of transcription initiation by RNA polymerase II (30)
Aspect: biological process
Evidence codes: IDA direct assay; IEA electronic annotation

Genes annotated directly (1):
- CEBPB (CCAAT/enhancer binding protein beta): involved in, IDA PMID:18195047

Genes annotated directly: involved in, IEA (5):
- BCLAF1 (BCL2 associated transcription factor 1)
- JUN (Jun proto-oncogene, AP-1 transcription factor subunit)
- MITF (melanocyte inducing transcription factor)
- SETX (senataxin)
- TWIST1 (twist family bHLH transcription factor 1)

Further genes annotated to more specific terms (30):
A0A8V0X885, A0A8V1A2C3, CAND1, DHX36, HNF1A, HNF1B, LOC107055444, MED1, MED12, MED14, MED16, MED17, MED18, MED24, MED4, NFKB1, NKX2-5, PAXIP1, PSMC6, SRF, SUB1, TAF10, TAF2, TAF3, TAF4,
TAF4B, TAF7, TAF8, TAF9, TBP
